Organism: Homo sapiens
Source: Gene Ontology annotations
Aspect: biological process
Evidence codes: IDA direct assay; IMP mutant phenotype; NAS non-traceable author statement

Genes annotated directly (3):
- RAB40A (RAB40A, member RAS oncogene family): involved in, IMP PMID:26598620
- RNF7 (ring finger protein 7): involved in, NAS PMID:26598620
- CUL5 (cullin 5): involved in, IDA PMID:26598620

GO term: negative regulation of focal adhesion disassembly
Any process that stops, prevents, or reduces the frequency, rate or extent of a focal adhesion into its constituent components.
Identifier: GO:0120184
Parent terms: is a regulation of focal adhesion disassembly; is a negative regulation of cell-substrate junction organization
Regulates: negatively regulates focal adhesion disassembly
